Organism: Mus musculus
Source: Gene Ontology annotations
Aspect: biological process
Evidence codes: ISO sequence orthology

Genes annotated directly (1):
- Nppb (natriuretic peptide type B): involved in, ISO

GO term: negative regulation of cholangiocyte proliferation
Any process that stops, prevents or reduces the frequency, rate or extent of cholangiocyte proliferation.
Identifier: GO:1904055
Synonyms: down regulation of cholangiocyte proliferation; down regulation of hepatoblast proliferation; down-regulation of cholangiocyte proliferation; down-regulation of hepatoblast proliferation; downregulation of cholangiocyte proliferation; downregulation of hepatoblast proliferation
Parent terms: is a negative regulation of epithelial cell proliferation; is a regulation of cholangiocyte proliferation
Regulates: negatively regulates cholangiocyte proliferation
